microRNA set: HSD17B10
Species: Homo sapiens
Database: miEAA, NPInter precursor

microRNAs (1):
- hsa-mir-320a
